Structure: anterior pancreatic bud
Species: Danio rerio
Database: Alliance of Genome Resources curated wild-type expression
Description: Pancreatic bud that develops from a ridge on the ventral side of the intestinal bulb primordium.
Identifier: ZFA:0001369
Synonyms: exocrine anlage; rostral anlage; ventral anterior bud; ventral pancreatic anlage
Parent terms: is a pancreatic bud
Aspect: zebrafish anatomy

Genes expressed here (10):
- prox1a (prospero homeobox 1a): (Pharyngula:Prim-25, RNA in situ) PMID:31697936
- mnx2a (motor neuron and pancreas homeobox 2a): (Hatching:Long-pec, RNA in situ) PMID:26392552; (Hatching:Long-pec, RNA in situ) PMID:23518338; 2 more
- ppdpfa (pancreatic progenitor cell differentiation and proliferation factor a): (Pharyngula:Prim-25, RNA in situ) PMID:19067490
- sox9b (SRY-box transcription factor 9b): (Pharyngula:Prim-25, RNA in situ) PMID:31697936
- nkx6-2 (NK6 homeobox 2): (Hatching:Long-pec, RNA in situ) PMID:32867764
- ptf1a (pancreas associated transcription factor 1a): (Hatching:Long-pec, RNA in situ) PMID:17942484; (Hatching:Long-pec, RNA in situ) PMID:23515471; 8 more
- lnx2a (ligand of numb-protein X 2a): (Hatching:Long-pec, RNA in situ) PMID:26392552
- nkx2.2a (NK2 homeobox 2a): (Pharyngula:Prim-25, RNA in situ) PMID:17335795
- pdx1 (pancreatic and duodenal homeobox 1): (Pharyngula:Prim-25, RNA in situ) PMID:31705616; (Hatching:Long-pec, RNA in situ) PMID:32867764; 2 more
- gata6 (GATA binding protein 6): (Pharyngula:Prim-25, RNA in situ) PMID:15963491
